Organism: Homo sapiens
Source: ChEA3 tissue library, innate immunity
Content: genes co-expressed with the factor in samples of this tissue

Co-expressed genes (300):
PSMD10P1, CRYBA1, RP11-201O14.1, AC002310.10, CTD-3018O17.5, CTC-352P4.1, CTD-2611O12.6, PABPC1P12, PABPC1P9, AC093166.2, RP11-1217F2.22, RP11-10F11.3, OR4C9P, CTD-2350C19.5, PABPC1P13, FAM27D1, PABPC1P6, UBTFL5, IGHV3-20, AL355480.1, OR1E1, PABPC1P8, RP13-1056D16.2, CEACAMP3, RP11-241F15.1,
RP11-156G14.6, RP11-395P16.1, ADH1C, FAM218A, RP11-737O24.3, RP11-93I21.2, BCO1, PLIN1, AC233755.2, DSG1, RP11-314N13.10, EEF1DP1, ACSM1, RPL23AP75, ZDHHC23, RBM11, PCNAP3, ZMYM1, RP11-674I16.2, IGKV3-11, UBTFL1, CFL1P5, MTND5P19, NRAP, XXBAC-B33L19.15,
KB-1027C11.4, PSMC1P5, RP11-161H23.8, LRRC37A11P, CFAP100, MTND5P9, FDPSP8, RP11-822E23.6, LLNLR-285B5.1, ARL9, PGBD1, SETP10, HSPE1P27, GLYATL1P2, ELK4, GLRA1, TBC1D29P, NRIP2, ACSM3, ZSCAN12, C12orf42, RPS3AP44, ADAMTS6, RPL39P36, CTD-2616J11.11,
AC009961.5, IGKJ5, IGKJ3, RP11-159F24.2, TLL2, COA1, OAZ3, RNPS1P1, DMRT1, IGKV3D-11, RP1, DDX6P2, CCDC32, RP11-61D1.3, RPSAP76, RP11-648O15.1, AC011330.5, PABPC1L2A, TTC21A, ABCB1, ERCC5, ZNF566, MARK2P4, AC004381.8, CTD-2207O23.12,
SMIM10, DUX4L45, ZNF136, ZNF599, ZNF33B, CDAN1, STIM1, IGHV3-43, IGKJ4, TRIM61, ARHGAP42P5, CLDND2, OR7A17, ZNF408, SUGP1, STX16-NPEPL1, FAM86C1P, CACNA1I, IGHEP2, AL132640.1, RP11-15B24.5, RPL9P3, ACTL11P, CTA-313A17.2, RP11-371E8.4,
FBXO5, ZNF862, GALNTL5, C4BPA, DUX4L31, LIPE, MDH1B, CNGA1, FBXO7, S1PR1, GTF2H2C_2, TFAP2E, HMGB1P3, TENT5C, ENPP7P8, DIPK2B, BUD13, RPP40, HSD11B1L, BBIP1, MTND5P35, CRIPTO, RGN, IGHJ4, RP11-278C7.1,
RBM15, ALG1L1P, RP11-16E23.4, GRAPL, IGKJ1, RMDN1, GEMIN8, PXMP2, AP4M1, OFCC1, LYRM2, PLA2G4D, KASH5, CTD-2192J16.17, ARID2, TBC1D26, AGGF1P8, SUCLG2P4, ANGPT2, GLYATL1, FGD3, TM9SF1, RPUSD4, ELF3, SGO1,
AC009060.2, MYPN, CEACAM5, SLC35A2, PLEKHG7, RNLS, TBC1D3B, DDX31, NTRK1, AL353662.1, EVA1C, RP11-34P1.1, FXYD3, SCTR, RPS2P45, RP11-729L2.2, HEATR4, GLRA3, SHQ1, RP11-163E9.1, ST3GAL3, RP11-452D2.2, LDHAL6A, RIPPLY3, SYNE2,
TGIF2, NEK10, IGKJ2, AC136289.1, GALNT15, CD160, C8orf44, DYDC1, AC129492.1, SLC7A13, BRD9, VPS4B, ZNF626, WNT7B, PREP, CFL1P2, GS1-124K5.2, RP11-104G3.2, SLC2A5, RPL18AP15, ANKHD1, SULT1E1, ZFX, ZNF341, FOXI3,
SPATA31C1, NPAS1, ICA1L, RP11-495P10.10, HNF4A, BX004987.1, TMEM167B, IGHM, NUP54, PAEP, RP11-694O4.1, FAM27E3, CHMP1B2P, RP11-9J18.1, PIP4K2C, ACBD4, PPT2, FER1L5, CCDC38, HMGB1P39, TBC1D25, GALNT7, HCG27, AC016712.1, AC241377.1,
SLC30A10, CEP104, CRYZL1, KIAA0825, PACRGL, RBL2, IGKV3OR2-268, NPAP1P2, CIAO3, PELI3, SYPL1, PROX2, DAQB-143M3.10, RP11-345P4.6, RP11-646I6.3, RP11-333E13.4, PTCD3, NOL9, DDX59, RPSAP36, BMS1P17, ANKAR, TMEM183A, CATSPER2P1, RNF14,
CCDC192, ORC5, EGFEM1P, FAM151B, WASF4P, CCDC198, SPATA21, SLC22A10, SIAH3, URGCP, FLYWCH1, PAX5, TMEM268, ZYG11A, NOX4, FKBP9P1, CRADD, SLC52A3, SCLT1, ZDHHC16, OXER1, VRTN, FRMD1, SMCHD1, AC026248.1

Transcription factor: ZBTB24 (zinc finger and BTB domain containing 24)
